Organism: Homo sapiens
Source: Enrichr library Rummagene signatures
Set type: gene sets mined from supplementary tables of open-access papers
Resource: https://rummagene.com/

Labelled down (141):
- ABCG2 (ATP binding cassette subfamily G member 2 (JR blood group))
- ACTA1 (actin alpha 1, skeletal muscle)
- ACTG2 (actin gamma 2, smooth muscle)
- ADGRG6 (adhesion G protein-coupled receptor G6)
- AIF1L (allograft inflammatory factor 1 like)
- AKR1D1 (aldo-keto reductase family 1 member D1)
- AMIGO3 (adhesion molecule with Ig like domain 3)
- ANXA11 (annexin A11)
- APBB1IP (amyloid beta precursor protein binding family B member 1 interacting protein)
- ARHGAP28 (Rho GTPase activating protein 28)
- ARL11 (ARF like GTPase 11)
- BCHE (butyrylcholinesterase)
- CALD1 (caldesmon 1)
- CAMKK1 (calcium/calmodulin dependent protein kinase kinase 1)
- CDH1 (cadherin 1)
- CDH11 (cadherin 11)
- CERKL (CERK like autophagy regulator)
- CFC1 (cryptic, EGF-CFC family member 1)
- CFC1B (cryptic, EGF-CFC family member 1B)
- CIDEA (cell death inducing DFFA like effector a)
- CLDN1 (claudin 1)
- COL25A1 (collagen type XXV alpha 1 chain)
- COL9A3 (collagen type IX alpha 3 chain)
- CORO2B (coronin 2B)
- CPED1 (cadherin like and PC-esterase domain containing 1)
- CREG1 (cellular repressor of E1A stimulated genes 1)
- DACT1 (dishevelled binding antagonist of beta catenin 1)
- DACT2 (dishevelled binding antagonist of beta catenin 2)
- DLC1 (DLC1 Rho GTPase activating protein)
- DLX1 (distal-less homeobox 1)
- DLX3 (distal-less homeobox 3)
- DLX5 (distal-less homeobox 5)
- DUSP6 (dual specificity phosphatase 6)
- EBF1 (EBF transcription factor 1)
- EBF2 (EBF transcription factor 2)
- EBF3 (EBF transcription factor 3)
- ECRG4 (ECRG4 augurin precursor)
- EDNRB (endothelin receptor type B)
- ELK3 (ETS transcription factor ELK3)
- EMILIN2 (elastin microfibril interfacer 2)
- ENC1 (ectodermal-neural cortex 1)
- ENTPD1 (ectonucleoside triphosphate diphosphohydrolase 1)
- EPB41L3 (erythrocyte membrane protein band 4.1 like 3)
- ETS1 (ETS proto-oncogene 1, transcription factor)
- EYA1 (EYA transcriptional coactivator and phosphatase 1)
- EYA2 (EYA transcriptional coactivator and phosphatase 2)
- F2RL3 (F2R like thrombin or trypsin receptor 3)
- FABP3 (fatty acid binding protein 3)
- FAS (Fas cell surface death receptor)
- FHDC1 (FH2 domain containing 1)
- FHL2 (four and a half LIM domains 2)
- FLI1 (Fli-1 proto-oncogene, ETS transcription factor)
- FOXC2 (forkhead box C2)
- FRMD6 (FERM domain containing 6)
- GAL (galanin and GMAP prepropeptide)
- GCNT1 (glucosaminyl (N-acetyl) transferase 1)
- GFPT2 (glutamine--fructose-6-phosphate transaminase 2)
- GJC2 (gap junction protein gamma 2)
- GNG4 (G protein subunit gamma 4)
- GPX3 (glutathione peroxidase 3)
- GYPC (glycophorin C (Gerbich blood group))
- HEXB (hexosaminidase subunit beta)
- HEY1 (hes related family bHLH transcription factor with YRPW motif 1)
- HLX (H2.0 like homeobox)
- HSPA4 (heat shock protein family A (Hsp70) member 4)
- IL1RAP (interleukin 1 receptor accessory protein)
- INPP4B (inositol polyphosphate-4-phosphatase type II B)
- IRAK2 (interleukin 1 receptor associated kinase 2)
- ITGB3 (integrin subunit beta 3)
- KAZALD1 (Kazal type serine peptidase inhibitor domain 1)
- KHDC4 (KH domain containing 4, pre-mRNA splicing factor)
- LBH (LBH regulator of Wnt signaling pathway)
- LGALS3 (galectin 3)
- LHX9 (LIM homeobox 9)
- LMCD1 (LIM and cysteine rich domains 1)
- LMO4 (LIM domain only 4)
- LPAR1 (lysophosphatidic acid receptor 1)
- LUM (lumican)
- MAB21L2 (mab-21 like 2)
- MAP3K5 (mitogen-activated protein kinase kinase kinase 5)
- MAPKAPK2 (MAPK activated protein kinase 2)
- MDFIC (MyoD family inhibitor domain containing)
- MEF2C (myocyte enhancer factor 2C)
- METTL27 (methyltransferase like 27)
- MMRN2 (multimerin 2)
- MSC (musculin)
- MXRA7 (matrix remodeling associated 7)
- NEDD9 (neural precursor cell expressed, developmentally down-regulated 9)
- NGFR (nerve growth factor receptor)
- NIBAN2 (niban apoptosis regulator 2)
- PACSIN1 (protein kinase C and casein kinase substrate in neurons 1)
- PCP4 (Purkinje cell protein 4)
- PDE4D (phosphodiesterase 4D)
- PDGFRA (platelet derived growth factor receptor alpha)
- PFN2 (profilin 2)
- PHACTR1 (phosphatase and actin regulator 1)
- PHLDA2 (pleckstrin homology like domain family A member 2)
- PLXNA4 (plexin A4)
- PRRX1 (paired related homeobox 1)
- PRRX2 (paired related homeobox 2)
- RASGRP1 (RAS guanyl releasing protein 1)
- RASGRP3 (RAS guanyl releasing protein 3)
- RASL11B (RAS like family 11 member B)
- RCSD1 (RCSD domain containing 1)
- RFTN2 (raftlin family member 2)
- RHOJ (ras homolog family member J)
- RNLS (renalase, FAD dependent amine oxidase)
- RXRG (retinoid X receptor gamma)
- S100A11 (S100 calcium binding protein A11)
- S100A13 (S100 calcium binding protein A13)
- SASH1 (SAM and SH3 domain containing 1)
- SDC4 (syndecan 4)
- SH3PXD2A (SH3 and PX domains 2A)
- SHISA2 (shisa family member 2)
- SIX1 (SIX homeobox 1)
- SLC25A48 (solute carrier family 25 member 48)
- SLIT3 (slit guidance ligand 3)
- SMOC2 (SPARC related modular calcium binding 2)
- SNAI1 (snail family transcriptional repressor 1)
- SOX10 (SRY-box transcription factor 10)
- SPINT1 (serine peptidase inhibitor, Kunitz type 1)
- SPRY2 (sprouty RTK signaling antagonist 2)
- ST3GAL1 (ST3 beta-galactoside alpha-2,3-sialyltransferase 1)
- STARD8 (StAR related lipid transfer domain containing 8)
- TBX3 (T-box transcription factor 3)
- TC2N (tandem C2 domains, nuclear)
- TFAP2B (transcription factor AP-2 beta)
- TFAP2C (transcription factor AP-2 gamma)
- TFAP2E (transcription factor AP-2 epsilon)
- TMEM108 (transmembrane protein 108)
- TMEM204 (transmembrane protein 204)
- TMEM26 (transmembrane protein 26)
- TNC (tenascin C)
- TUBB6 (tubulin beta 6 class V)
- TWIST1 (twist family bHLH transcription factor 1)
- UAP1L1 (UDP-N-acetylglucosamine pyrophosphorylase 1 like 1)
- UBA7 (ubiquitin like modifier activating enzyme 7)
- VEGFD (vascular endothelial growth factor D)
- VILL (villin like)
- WFDC1 (WAP four-disulfide core domain 1)
- ZCCHC24 (zinc finger CCHC-type containing 24)

Gene list: PMC5728719-elife-28415-fig4-data1.xlsx-DEG Info HH11 Cluster1 Dn txt-Name
Study: PMC5728719
